negative regulation of cardiocyte differentiation
Homo sapiens, Gene Ontology annotations

Any process that stops, prevents or reduces the frequency, rate or extent of cardiocyte differentiation.

Identifier: GO:1905208
Synonyms: down regulation of cardiac cell differentiation; down regulation of cardiocyte differentiation; down regulation of heart cell differentiation; down-regulation of cardiac cell differentiation; down-regulation of cardiocyte differentiation; down-regulation of heart cell differentiation
Parent terms: is a negative regulation of cell differentiation; is a negative regulation of multicellular organismal process; is a regulation of cardiocyte differentiation
Regulates: negatively regulates cardiocyte differentiation
Child terms with annotated genes: negative regulation of cardioblast differentiation (1); negative regulation of cardiac vascular smooth muscle cell differentiation (1); negative regulation of cardiac muscle cell differentiation (10)
Aspect: biological process
Evidence codes: IMP mutant phenotype

Genes annotated directly (1):
- EGFR (epidermal growth factor receptor): involved in, IMP (occurs in mesenchymal stem cell) PMID:23069713

Further genes annotated to more specific terms (12):
- MIR222 (microRNA 222)
- MIR590 (microRNA 590)
- HEY2 (hes related family bHLH transcription factor with YRPW motif 2)
- DKK1 (dickkopf Wnt signaling pathway inhibitor 1)
- PRICKLE1 (prickle planar cell polarity protein 1)
- BMP2 (bone morphogenetic protein 2)
- MIR200B (microRNA 200b)
- FRS2 (fibroblast growth factor receptor substrate 2)
- SMAD4 (SMAD family member 4)
- SOX6 (SRY-box transcription factor 6)
- DLL1 (delta like canonical Notch ligand 1)
- FZD7 (frizzled class receptor 7)
